cellular response to glucocorticoid stimulus
Xenopus laevis, Gene Ontology annotations

Any process that results in a change in state or activity of a cell (in terms of movement, secretion, enzyme production, gene expression, etc.) as a result of a glucocorticoid stimulus. Glucocorticoids are hormonal C21 corticosteroids synthesized from cholesterol with the ability to bind with the cortisol receptor and trigger similar effects. Glucocorticoids act primarily on carbohydrate and protein metabolism, and have anti-inflammatory effects.

Identifier: GO:0071385
Parent terms: is a response to glucocorticoid; is a cellular response to corticosteroid stimulus
Aspect: biological process
Evidence codes: ISS sequence or structural similarity

Genes annotated directly (2):
- zfp36l2.L (ZFP36 ring finger protein-like 2 L homeolog): acts upstream of or within, ISS
- zfp36l2.S (ZFP36 ring finger protein-like 2 S homeolog): acts upstream of or within, ISS
